# Neuroendocrine Cells

Organism: Homo sapiens
Source: Enrichr library PanglaoDB Augmented 2021
Set type: marker genes of a cell type
Resource: https://panglaodb.se/

Genes (123):
- ABHD2 (abhydrolase domain containing 2, acylglycerol lipase)
- ACTL6B (actin like 6B)
- ADCYAP1R1 (ADCYAP receptor type I)
- ADGRA1 (adhesion G protein-coupled receptor A1)
- ADGRB3 (adhesion G protein-coupled receptor B3)
- AMER2 (APC membrane recruitment protein 2)
- AQP4 (aquaporin 4)
- ARHGDIG (Rho GDP dissociation inhibitor gamma)
- ASIC2 (acid sensing ion channel subunit 2)
- ASTN1 (astrotactin 1)
- ATP2B3 (ATPase plasma membrane Ca2+ transporting 3)
- ATXN1 (ataxin 1)
- BRINP1 (BMP/retinoic acid inducible neural specific 1)
- BRINP2 (BMP/retinoic acid inducible neural specific 2)
- C11orf87 (chromosome 11 open reading frame 87)
- CA10 (carbonic anhydrase 10 (inactive))
- CADM2 (cell adhesion molecule 2)
- CADM3 (cell adhesion molecule 3)
- CAMK2A (calcium/calmodulin dependent protein kinase II alpha)
- CCDC85C (coiled-coil domain containing 85C)
- CCK (cholecystokinin)
- CDH22 (cadherin 22)
- CELF3 (CUGBP Elav-like family member 3)
- CELF4 (CUGBP Elav-like family member 4)
- CLASP2 (cytoplasmic linker associated protein 2)
- CLVS2 (clavesin 2)
- CNTN2 (contactin 2)
- CPLX2 (complexin 2)
- CSRNP3 (cysteine and serine rich nuclear protein 3)
- CXCL14 (C-X-C motif chemokine ligand 14)
- DPF1 (double PHD fingers 1)
- DUSP26 (dual specificity phosphatase 26)
- ELAVL3 (ELAV like RNA binding protein 3)
- ELAVL4 (ELAV like RNA binding protein 4)
- FAIM2 (Fas apoptotic inhibitory molecule 2)
- FXYD7 (FXYD domain containing ion transport regulator 7)
- GABRA1 (gamma-aminobutyric acid type A receptor subunit alpha1)
- GABRB1 (gamma-aminobutyric acid type A receptor subunit beta1)
- GABRG1 (gamma-aminobutyric acid type A receptor subunit gamma1)
- GABRG2 (gamma-aminobutyric acid type A receptor subunit gamma2)
- GAD2 (glutamate decarboxylase 2)
- GAP43 (growth associated protein 43)
- GFAP (glial fibrillary acidic protein)
- GPR88 (G protein-coupled receptor 88)
- GRIA2 (glutamate ionotropic receptor AMPA type subunit 2)
- GRIA4 (glutamate ionotropic receptor AMPA type subunit 4)
- GRM3 (glutamate metabotropic receptor 3)
- GRM5 (glutamate metabotropic receptor 5)
- HPCA (hippocalcin)
- HTR5A (5-hydroxytryptamine receptor 5A)
- KCNC1 (potassium voltage-gated channel subfamily C member 1)
- KCNC2 (potassium voltage-gated channel subfamily C member 2)
- KCNIP1 (potassium voltage-gated channel interacting protein 1)
- KCNJ9 (potassium inwardly rectifying channel subfamily J member 9)
- LRRC3B (leucine rich repeat containing 3B)
- LRRC4C (leucine rich repeat containing 4C)
- LRRTM1 (leucine rich repeat transmembrane neuronal 1)
- LRRTM3 (leucine rich repeat transmembrane neuronal 3)
- LSAMP (limbic system associated membrane protein)
- LY6H (lymphocyte antigen 6 family member H)
- MMD2 (monocyte to macrophage differentiation associated 2)
- MRTFB (myocardin related transcription factor B)
- NCAN (neurocan)
- NEGR1 (neuronal growth regulator 1)
- NEUROD6 (neuronal differentiation 6)
- NFASC (neurofascin)
- NKX2-2 (NK2 homeobox 2)
- NPY (neuropeptide Y)
- NRGN (neurogranin)
- NRXN1 (neurexin 1)
- NXPH1 (neurexophilin 1)
- OLFM3 (olfactomedin 3)
- OPCML (opioid binding protein/cell adhesion molecule like)
- PAK5 (p21 (RAC1) activated kinase 5)
- PDE10A (phosphodiesterase 10A)
- PENK (proenkephalin)
- PHYHIPL (phytanoyl-CoA 2-hydroxylase interacting protein like)
- PLP1 (proteolipid protein 1)
- PLPPR4 (phospholipid phosphatase related 4)
- PPFIA2 (PPFI scaffold protein A2)
- PPP1R1B (protein phosphatase 1 regulatory inhibitor subunit 1B)
- PRSS12 (serine protease 12)
- PSD2 (pleckstrin and Sec7 domain containing 2)
- PTPN5 (protein tyrosine phosphatase non-receptor type 5)
- RAB3C (RAB3C, member RAS oncogene family)
- RBFOX1 (RNA binding fox-1 homolog 1)
- RGS7BP (regulator of G protein signaling 7 binding protein)
- RIT2 (Ras like without CAAX 2)
- SCN2A (sodium voltage-gated channel alpha subunit 2)
- SCN2B (sodium voltage-gated channel beta subunit 2)
- SCN3B (sodium voltage-gated channel beta subunit 3)
- SCRT1 (scratch family transcriptional repressor 1)
- SERPINI1 (serpin family I member 1)
- SFXN5 (sideroflexin 5)
- SH3GL2 (SH3 domain containing GRB2 like 2, endophilin A1)
- SHISA6 (shisa family member 6)
- SLC6A1 (solute carrier family 6 member 1)
- SLC8A2 (solute carrier family 8 member A2)
- SLITRK1 (SLIT and NTRK like family member 1)
- SNAP25 (synaptosome associated protein 25)
- SNAP91 (synaptosome associated protein 91)
- SNCB (synuclein beta)
- SPHKAP (SPHK1 interactor, AKAP domain containing)
- SPOCK1 (SPARC (osteonectin), cwcv and kazal like domains proteoglycan 1)
- SST (somatostatin)
- ST8SIA3 (ST8 alpha-N-acetyl-neuraminide alpha-2,8-sialyltransferase 3)
- STMN2 (stathmin 2)
- STMN4 (stathmin 4)
- SULT4A1 (sulfotransferase family 4A member 1)
- SYNPR (synaptoporin)
- SYT4 (synaptotagmin 4)
- TAC1 (tachykinin precursor 1)
- TAGLN3 (transgelin 3)
- TCEAL2 (transcription elongation factor A like 2)
- TCEAL5 (transcription elongation factor A like 5)
- TCEAL6 (transcription elongation factor A like 6)
- TMEM151B (transmembrane protein 151B)
- TMEM179 (transmembrane protein 179)
- TMEM196 (transmembrane protein 196)
- TTBK1 (tau tubulin kinase 1)
- VSTM2A (V-set and transmembrane domain containing 2A)
- VSTM2B (V-set and transmembrane domain containing 2B)
- ZNF536 (zinc finger protein 536)
